Organism: Drosophila melanogaster
Source: FlyBase signaling pathways

Members (12):
- spz (spatzle)
- Dif (Dorsal-related immunity factor)
- Myd88 (Myd88)
- NT1 (Neurotrophin 1)
- Toll-7 (Toll-7)
- spz5 (spatzle 5)
- Tehao (tehao)
- pll (pelle)
- tub (tube)
- dl (dorsal)
- wek (weckle)
- Tl (Toll)

Pathway: Toll-nf-kappab signaling pathway core components (TL-NFC)
Identifier: FBgg0001058
Parent terms: subgroup of Toll signaling pathway (TL-CAN)
